Organism: Homo sapiens
Source: miEAA, miRPathDB GO Biological process mature

microRNAs (10):
hsa-miR-135a-5p, hsa-miR-378a-3p, hsa-miR-200a-5p, hsa-miR-144-5p, hsa-miR-624-3p, hsa-miR-6800-5p, hsa-miR-27a-3p, hsa-miR-423-5p, hsa-miR-3195, hsa-miR-125b-5p

microRNA set: regulation of keratinocyte differentiation
